cardiac cell development
Sus scrofa, Gene Ontology annotations

The process whose specific outcome is the progression of a cardiac cell over time, from its formation to the mature state. A cardiac cell is a cell that will form part of the cardiac organ of an individual.

Identifier: GO:0055006
Synonyms: cardiocyte development
Parent terms: is a cell development; part of cardiocyte differentiation
Child terms with annotated genes: cardiac muscle cell development (21); cardiac vascular smooth muscle cell development (1); endocardial cushion cell development (1)
Aspect: biological process
Evidence codes: IEA electronic annotation

Genes annotated directly (1):
- MTOR (mechanistic target of rapamycin kinase): involved in, IEA

Further genes annotated to more specific terms (23):
ALPK2, ALPK3, ASB2, BMP10, CSRP3, HEY2, ISL1, JAG1, LRRC10, MAML1, MYLK3, NEB, NEBL, NKX2-6, NOTCH1, NRAP, PDGFRA, PDGFRB, PRICKLE1, PROX1, SHOX2, TBX18, TBX5
